Set: hsa-miR-3149
Species: Homo sapiens
Database: Harmonizome dataset TargetScan Predicted Conserved microRNA Targets
Link: http://www.targetscan.org/cgi-bin/targetscan/vert_70/targetscan.cgi?mirg=hsa-miR-3149
Set type: microRNA
Association: target gene-microRNA associations predicted using conserved miRNA seed sequences
Measurement: association by computational motif search

Genes (229):
FKBP7, DNMT3A, ATG14, ZDHHC15, SLCO3A1, HS6ST1, ILDR2, ETF1, GRB2, CPSF2, ORMDL2, FOXR2, CRISP3, NHLH1, CAMK1, RAB33A, FBXO47, PRDM2, ELOA, OST4, GABRA5, FNDC3A, NEUROD2, GALM, NRXN1,
FERRY3, PLPP3, LRCH1, PPP4R3A, IRS1, AGPS, NSD2, ATG4A, BCOR, ICA1L, CHEK1, USP51, ELAVL2, BRIP1, LUC7L3, TOX3, ARHGEF33, ZNF711, RBM24, AQP11, CDK14, AP2B1, ST18, GLCCI1, NTRK3,
MTAP, TMEM123, SLAIN2, SMOC2, AZIN1, FGD6, MSN, GRM8, EMP1, USP12, CDK13, PBX3, NKX2-1, NUFIP2, TMEM108, NOTCH1, LARP1, NCOA1, NSUN5, EPB41L4B, PIEZO1, RIT1, JAK1, CRLS1, COL6A3,
SAMD4B, CTNS, SPIN2A, DCC, ELF1, PAXBP1, KIF24, NPAS3, CDCA7, CUX1, CDC14B, DNAJC18, NRG3, OSBPL9, CNTNAP2, SETD6, CLDN22, ATRN, IKZF2, PPP1R12A, ESRP2, RPAIN, ARIH2, INTS6L, TRAPPC13,
ASCL1, NEUROD1, LMO2, UBR1, SNX1, PAPOLA, CHD6, NETO1, PCDH17, GRIN3B, ANKRD12, EXPH5, UBAP1, ABI2, PCGF5, INO80D, GSK3B, CREBBP, ARRDC3, INTS6, CEP68, CSMD2, PGM3, PRMT5, FUZ,
RING1, LMO3, ZNF592, GLCE, TRIM9, RAP1A, COG3, KMT5A, BAAT, GTF2I, ZFP1, RNF149, GRIP2, ACTR3B, MEF2C, PPP2CA, NACC2, MYCN, SPATS2L, SORCS3, ZC3H14, MON2, RORA, CSTPP1, H2AZ2,
SLC2A4RG, TEAD1, RNF220, LDLRAD4, DBT, KLHL9, ST13, EPS15, TRAPPC8, PDCD4, CNTLN, RFC1, VGLL3, ZNF618, RASAL2, FMR1, PRICKLE2, IL16, DPF1, NOTCH2NLA, APLN, CELF2, ACSS1, GPD1, SUPT7L,
CALML4, ZNF609, DCAF5, MRPS25, KLHL4, SYT11, UBE2F, PAPOLB, MIER1, ATF7, GFRA1, PHIP, CHL1, FBXO45, FGF7, UBN2, ARHGEF12, SMAD4, NEXMIF, TOX4, MCTP2, ZNF831, FOXO3, KITLG, GGACT,
SHE, MAF, BEND4, BCL11B, BCL9L, CACNA1E, RAP2B, PHC3, ZC3H12C, WNT5A, SRSF12, STXBP5, EXOC5, EEF2K, RRM2B, ZC3H12B, BDP1, ATP2B2, PURB, FMN1, RBMS3, QKI, ZNF512B, IGF1R, RAB3B,
CREB1, BBX, ZNF516, PDK3
